NFE2L3 (NFE2 like bZIP transcription factor 3)
Homo sapiens, ChEA3 tissue library, adipose

Content: genes co-expressed with the factor in samples of this tissue

Co-expressed genes (300):
DELEC1 RP11-315D16.2 CABP4 FSD1 NRF1 LYSMD3 SLC24A1 UBQLNL CTD-2265D6.2 GDPD1 XK RP11-325P15.1 MRPS21P1 SLC67A1-AS PPP1R26P4 THAP12P2 RP11-424C20.2 AC004158.1 PLEKHG1 ZNF510 VSIG2 HPSE ZNF641 AC006116.27 DCDC2
TUBD1 ARHGAP10 TMEM213 NOM1 CH17-64J14.4 SRBD1 MTATP6P2 PATZ1 GOLGA2P5 RP5-877J2.1 STUM TSTD2 PARD6G OAZ3 LNX2 FAM86C2P PCDHGB2 SLC38A6 RCHY1 UBIAD1 CTD-3088G3.8 WDR76 PARP12 ZSCAN29 LA16C-431H6.6
XKR8 RP11-705C15.2 NAA80 HDAC4 FOXF2 PIGM ZSCAN2 SNAI3 ZNF43 PIGA CEP85L TSHZ1 METTL6 RP11-488C13.1 ATF1 ZCCHC2 TBC1D22A STAG3L2 HRK PDGFC CCDC127 TIGD2 FAUP1 IPO8 DNAL4
ERBIN B3GNT2 MIDEAS POGLUT1 DUSP11 ZFP91-CNTF PLPPR2 TNNT1 HEXIM1 FBXW11 CRPPA ABCA13 MRE11 CTC-281F24.3 RB1 BACH2 NCF1 AKAP19 CSTF1 CUL9 DOP1A REC8 ZNF528 RBM33 INAFM1
KIF2A MTERF4 WDR33 NPTXR STOX2 GALNS DHODH COG2 SCAF8 IQGAP2 ZKSCAN1 H2BC26 HIPK1 C2CD5 SIK3 ZFYVE16 KDM4A CARD19 STRN SETP5 DOK5 DHX33 RP11-449H3.3 GPBAR1 LAGE3
MRPL48 MMRN1 ASAP2 TMEM154 MAF XPO6 NCBP1 TJAP1 NFAT5 SLC11A1 NXPE3 VENTX ETV6 WDR48 SLC8B1 ACADL SIRT1 NOP10 ADHFE1 RNF149 RAB11A CH17-385C13.2 PREX1 MON2 MARK3
PEX13 CD302 ABHD5 C1QTNF7 CNOT1 EXOC1 CMTM6 ARFIP1 PJA2 CEP104 ARID2 BRD3 H3C15 H3C14 GGH IL6ST IQGAP1 H2BC6 RCCD1 BIN2 Z97634.3 GDF7 GTF2IRD2 MCMBP ACOT11
ADAMTS5 DNAH1 METTL8 HOMER2P1 CBLB PPIP5K1 VENTXP5 SPTLC3 MXI1 GPD2 ZC3HAV1 CD44 SIPA1L2 SLC43A2 NYNRIN SNX29 MRPL45P1 NECAB1 CT83 RP11-402P6.12 CSAG4 XAB2 FCGR2B SEMA3F NLRC5
CYP2S1 CT45A10 THAP3 NOL9 TPTE PASD1 FAM8A2P ITGA8 WDR18 RP11-570J4.1 ATP6V1B2 EEF1A2 HS6ST3 MAGEA10 SAGE1 SNCA MAGEA5P NSMAF CH17-60O17.1 TAS2R38 NKX2-4 FGFR1OP2 MFN1 GTF2IP1 MAGEA3
AC133551.1 RHOG PRAME CSAG2 MAGEA2 MAGEA12 NSD2 IGHVII-33-1 PARP4 MAGEA11 UBXN7 IGHVII-44-2 SCYL2 IL10RA MCIDAS LHX1 IGHV3-38 CSAG1 DENND4B MAGEC2 PIEZO2 JMJD1C RNF6 CT45A5 CASK
COQ4 IGHV7-40 ADAP2 GAGE12F GAGE12G FAM177A1 TSPY5P TRIM13 ZNF778 NPHP3 MAGEA6 FAM133A UBXN11 IGHV3-41 AC103563.4 GTSF1 CTD-2134P3.2 DSCR8 TYRP1 ZC3H12A TENT5C TPRG1 RUFY3 BCKDHA CELSR1
ANKHD1 SLC12A6 SLC27A6 MEIOB IGHVIII-38-1 NR1H4 GAGE12C GAGE12D MAGEA1 PAGE1 DGAT2L7P RP11-408E5.4 CIMIP2C ZNF428 CT45A8 GAGE2A RP11-215A19.2 STK4 TUFMP1 DSCR4 HIVEP2 L1CAM ENPP7 IGHV3-47 USP24
